Organism: Homo sapiens
Source: miEAA, miRWalk GO mature

microRNAs (75):
hsa-miR-429, hsa-miR-331-3p, hsa-miR-148a-3p, hsa-miR-122-5p, hsa-miR-200c-3p, hsa-miR-128-3p, hsa-miR-34a-5p, hsa-miR-17-5p, hsa-miR-17-3p, hsa-miR-1226-3p, hsa-miR-192-5p, hsa-miR-98-5p, hsa-miR-451a, hsa-miR-433-3p, hsa-miR-1260b, hsa-miR-124-3p, hsa-miR-30e-5p, hsa-miR-766-3p, hsa-let-7b-5p, hsa-miR-133a-3p, hsa-miR-23b-3p, hsa-miR-217-5p, hsa-miR-7-5p, hsa-miR-125b-5p, hsa-miR-320a-3p,
hsa-miR-542-3p, hsa-miR-223-3p, hsa-miR-145-5p, hsa-miR-100-5p, hsa-miR-155-5p, hsa-miR-18a-3p, hsa-miR-32-5p, hsa-miR-141-3p, hsa-miR-378a-3p, hsa-miR-29b-3p, hsa-miR-16-5p, hsa-miR-625-5p, hsa-miR-324-3p, hsa-miR-652-3p, hsa-miR-877-5p, hsa-miR-26b-5p, hsa-miR-152-3p, hsa-miR-130b-3p, hsa-miR-106b-5p, hsa-miR-101-3p, hsa-miR-148b-3p, hsa-miR-30a-5p, hsa-miR-92b-3p, hsa-miR-93-5p, hsa-miR-335-5p,
hsa-miR-193b-3p, hsa-miR-222-3p, hsa-miR-769-3p, hsa-miR-197-3p, hsa-miR-103a-3p, hsa-miR-195-5p, hsa-miR-24-3p, hsa-miR-96-5p, hsa-miR-877-3p, hsa-miR-182-5p, hsa-miR-186-5p, hsa-miR-126-3p, hsa-miR-375-3p, hsa-miR-19b-3p, hsa-miR-92a-3p, hsa-miR-10a-5p, hsa-miR-744-5p, hsa-miR-1-3p, hsa-let-7a-5p, hsa-miR-215-5p, hsa-miR-133b, hsa-miR-19b-1-5p, hsa-miR-200b-3p, hsa-miR-18a-5p, hsa-miR-200a-3p

microRNA set: GO0051291 protein heterooligomerization
